regulation of GTPase activity (GO:0043087)
Danio rerio, FishEnrichr library GO Biological Process GeneRIF Predicted zscore

Set type: genes predicted for the term from their co-expression with genes already linked to it

Genes (90):
foxh1, pcna, nipblb, ttk, sae1, dtl, tp53, ctcf, wls, smad5, cdt1, esco2, ror2, tor1, chd7, etv4, dhx16, gspt1l, elavl1a, pou5f3, gpc4, cyp26a1, fgfr1a, hcfc1a, ybx1,
mych, gna13b, sox19a, slc43a1a, slc16a1b, vangl2, ctnna1, vgll4l, fbl, gdf3, prim1, ajuba, prpf8, panx1a, ccne1, dvl2, asb11, aurka, ccnd1, akap12b, irag2, ncaph, ddx27, uhrf1, pip5k1aa,
eif4ebp3l, ddx39ab, smo, cdc25b, ssrp1a, sall4, tcf3a, cxcr4a, pals1a, hdac1, vox, rarab, vrtn, smarca4a, nusap1, slc2a10, apela, ezh2, sfrp1a, tbx16, aspm, brd2a, id1, yap1, plrg1,
snai1a, wee1, tdgf1, stm, dkc1, arf1, cad, igf2bp1, snu13b, sox11b, mapk14a, cxadr, cdk9, sox3, nucleolin
